# proton motive force-driven ATP synthesis

Organism: Canis lupus familiaris
Source: Gene Ontology annotations
Aspect: biological process
Evidence codes: IBA biological aspect of ancestor; IEA electronic annotation; ISS sequence or structural similarity

The chemical reactions and pathways resulting in the formation of ATP driven by transport of protons across a membrane to generate an electrochemical gradient (proton-motive force).

Genes annotated directly (2):
- ATP5F1B (ATP synthase F1 subunit beta): involved in, IEA; ISS
- ATP6 (ATP synthase F0 subunit 6): involved in, IEA; ISS; IBA

Genes annotated directly: involved in, IEA (21):
A0A8I3MA15, A0A8I3MKT0, A0A8I3NQ83, A0A8I3PM93, A0A8I3PXG0, A0A8I3S1H3, A0A8I3S4V2, A0A8I3SBB6, ATP5F1A, ATP5F1C, ATP5F1E, ATP5ME, ATP5MG, ATP5PF, ATP5PO, ATP8, LOC100683222, LOC100855425, LOC102154486, LOC102156885, LOC119866701

Genes annotated directly: involved in, IEA; IBA (37):
- A0A8I3N318
- A0A8I3N496
- A0A8I3N5P6
- A0A8I3NMI0
- A0A8I3NTN5
- A0A8I3NUP2
- A0A8I3NZZ6
- A0A8I3P208
- A0A8I3P3A2
- A0A8I3P5G0
- A0A8I3P7K9
- A0A8I3P9E7
- A0A8I3PC93
- A0A8I3PFP3
- A0A8I3PYV1
- A0A8I3Q3L5
- A0A8I3Q3T4
- A0A8I3Q3V2
- A0A8I3QA49
- A0A8I3RTP7
- A0A8I3RUV0
- A0A8I3RXW2
- A0A8I3RYY3
- A0A8I3RZC5
- A0A8I3RZX0
- ATP5F1D (ATP synthase F1 subunit delta)
- ATP5MC1 (ATP synthase membrane subunit c locus 1)
- ATP5MC2 (ATP synthase membrane subunit c locus 2)
- ATP5MC3 (ATP synthase membrane subunit c locus 3)
- E2RHH8
- LOC100685007 (ATP synthase F(0) complex subunit C3, mitochondrial-like)
- LOC102151342 (ATP synthase subunit d, mitochondrial-like)
- LOC102154372 (ATP synthase F(0) complex subunit C2, mitochondrial-like)
- LOC119867101 (ATP synthase subunit alpha, mitochondrial-like)
- LOC119872230 (ATP synthase F(0) complex subunit B1, mitochondrial)
- LOC482600 (ATP synthase subunit d, mitochondrial-like)
- LOC610725 (ATP synthase F(0) complex subunit C1, mitochondrial-like)

Further genes annotated to more specific terms (8):
- A0A8I3MB71
- A0A8I3N0R2
- A0A8I3NYX1
- A0A8I3PUD1
- LOC102151856 (ATP synthase subunit f, mitochondrial)
- LOC608048 (ATP synthase subunit f, mitochondrial-like)
- MIMS2 (mitochondrial inner membrane scaffold 2)
- STOML2 (stomatin like 2)

Identifier: GO:0015986
Parent terms: is a ATP biosynthetic process
Child terms with annotated genes: proton motive force-driven mitochondrial ATP synthesis (22)
